# methyltransferase regulator activity

Organism: Macaca mulatta
Source: Gene Ontology annotations
Aspect: molecular function
Evidence codes: IBA biological aspect of ancestor; IEA electronic annotation

Binds to and modulates the activity of a methyltransferase.

Genes annotated directly (3):
- ASPSCR1 (ASPSCR1 tether for SLC2A4, UBX domain containing): enables, IEA
- PRDM14 (PR/SET domain 14): enables, IEA
- WTAP (WT1 associated protein): enables, IBA

Further genes annotated to more specific terms (1):
TRMT112

Identifier: GO:0141107
Parent terms: is a enzyme regulator activity
Child terms with annotated genes: tRNA methyltransferase activator activity (1)
